positive regulation of peptide secretion
Mus musculus, Gene Ontology annotations

Any process that activates or increases the frequency, rate, or extent of peptide secretion.

Identifier: GO:0002793
Synonyms: up regulation of peptide secretion; up-regulation of peptide secretion; upregulation of peptide secretion
Parent terms: is a regulation of peptide secretion; is a positive regulation of secretion
Regulates: positively regulates peptide secretion
Child terms with annotated genes: positive regulation of peptide hormone secretion (152)
Aspect: biological process
Evidence codes: IDA direct assay; IEA electronic annotation; IMP mutant phenotype; ISO sequence orthology

Genes annotated directly (4):
- S100a8 (S100 calcium binding protein A8 (calgranulin A)): acts upstream of or within, IDA (occurs in lung) PMID:18820689; IDA (positively regulates peptide secretion) PMID:18820689; IMP (occurs in lung) PMID:18820689; IMP (positively regulates peptide secretion) PMID:18820689
- Adora1 (adenosine A1 receptor): involved in, ISO; IEA
- S100a9 (S100 calcium binding protein A9 (calgranulin B)): acts upstream of or within, IDA (occurs in lung) PMID:18820689; IDA (positively regulates peptide secretion) PMID:18820689; IMP (occurs in lung) PMID:18820689; IMP (positively regulates peptide secretion) PMID:18820689
- Ncoa6 (nuclear receptor coactivator 6): involved in, ISO

Further genes annotated to more specific terms (151):
Aacs, Abat, Abcc8, Abcg1, Acsl4, Adcy8, Adcyap1, Agt, Aimp1, Aldoa, Apln, Arhgef7, Arrb1, Atg7, Bad, Baiap3, Bglap2, Blk, C1qtnf12, C2cd2l, Cacna1c, Cacna1d, Cacna1e, Cacna2d1, Cacng4,
Camk2n1, Camp, Capn10, Cartpt, Cask, Casr, Cckar, Cckbr, Cd38, Clcf1, Crh, Crhr1, Crhr2, Doc2b, Drd2, Dynll1, Ecrg4, Efna5, Egfr, Ffar1, Ffar4, Fga, Fgb, Fgg, Fto,
Gabbr1, Gcg, Gck, Ghrh, Ghrhr, Ghrl, Gip, Gipr, Gja1, Glp1r, Glrx, Glud1, Glul, Gnas, Gper1, Gpld1, Gpr27, Gpr39, Gpr68, Gprc6a, Grp, Hcfc1, Hfe, Hif1a, Hnf1a,
Ildr1, Irs1, Irs2, Isl1, Itsn1, Jak2, Kif5b, Kiss1, Lepr, Lif, Lrp1, Lrrc8a, Mcu, Mlxipl, Mpc2, Mrgpre, Myh9, Myrip, Nadk, Neurod1, Nkx6-1, Nlgn2, Nmu, Nnat, Nr0b2,
Nr1h4, Oga, Osbp, Oxct1, Pck2, Pdx1, Pex5l, Pfkfb1, Pfkfb2, Pfkm, Pla2g6, Ppard, Ppp3cb, Prkce, Prkd1, Prkn, Psmd9, Ptger3, Ptger4, Rab8b, Rac1, Rasl10b, Rbp4, Rfx6, Rph3al,
Sct, Selenot, Serp1, Sirt1, Sirt3, Sirt6, Slc25a12, Slc2a2, Slc30a8, Sox4, Stx4a, Sybu, Tardbp, Tcf7l2, Tfr2, Tm7sf3, Tnfsf11, Trh, Trpa1, Trpm2, Trpm4, Trpm5, Tunar, Ucn, Ucn3,
Vsnl1
